MP:0004964 absent inner cell mass
Mus musculus, Enrichr library MGI Mammalian Phenotype 2017

Set type: genes associated with a phenotype

Genes (18):
Gnl3 Nelfb Fen1 Mga Polr1b Pou5f1 Thoc1 Dmbt1 Gmnn Emg1 Trrap Tada3 Incenp Csnk2b Ctcf Itgb1 Racgap1 Pot1a
